Organism: Homo sapiens
Source: miEAA, GO Annotations indirect mature

microRNAs (94):
- hsa-let-7e-5p
- hsa-let-7i-5p
- hsa-miR-1-3p
- hsa-miR-10a-3p
- hsa-miR-1273h-5p
- hsa-miR-1277-5p
- hsa-miR-128-3p
- hsa-miR-129-5p
- hsa-miR-1305
- hsa-miR-130b-3p
- hsa-miR-130b-5p
- hsa-miR-133a-3p
- hsa-miR-149-3p
- hsa-miR-18b-5p
- hsa-miR-190a-3p
- hsa-miR-190a-5p
- hsa-miR-190b-5p
- hsa-miR-199a-3p
- hsa-miR-211-3p
- hsa-miR-214-5p
- hsa-miR-223-5p
- hsa-miR-24-3p
- hsa-miR-26a-5p
- hsa-miR-26b-5p
- hsa-miR-27a-3p
- hsa-miR-28-5p
- hsa-miR-297
- hsa-miR-299-3p
- hsa-miR-29a-3p
- hsa-miR-302a-5p
- hsa-miR-3065-5p
- hsa-miR-30b-3p
- hsa-miR-30c-1-3p
- hsa-miR-30c-2-3p
- hsa-miR-3122
- hsa-miR-3197
- hsa-miR-3689a-3p
- hsa-miR-3689b-3p
- hsa-miR-3689c
- hsa-miR-3689d
- hsa-miR-377-5p
- hsa-miR-3913-5p
- hsa-miR-3929
- hsa-miR-421
- hsa-miR-4273
- hsa-miR-4284
- hsa-miR-4478
- hsa-miR-450a-1-3p
- hsa-miR-455-3p
- hsa-miR-4649-3p
- hsa-miR-4662a-3p
- hsa-miR-4711-3p
- hsa-miR-4728-5p
- hsa-miR-4753-3p
- hsa-miR-483-3p
- hsa-miR-485-5p
- hsa-miR-5011-5p
- hsa-miR-505-3p
- hsa-miR-539-5p
- hsa-miR-567
- hsa-miR-574-5p
- hsa-miR-576-5p
- hsa-miR-603
- hsa-miR-6086
- hsa-miR-6134
- hsa-miR-6499-3p
- hsa-miR-6513-5p
- hsa-miR-6514-3p
- hsa-miR-6516-5p
- hsa-miR-665
- hsa-miR-6739-3p
- hsa-miR-6765-5p
- hsa-miR-6771-3p
- hsa-miR-6779-5p
- hsa-miR-6780a-5p
- hsa-miR-6785-5p
- hsa-miR-6788-5p
- hsa-miR-6799-5p
- hsa-miR-6811-3p
- hsa-miR-6840-3p
- hsa-miR-6847-3p
- hsa-miR-6851-5p
- hsa-miR-6867-5p
- hsa-miR-6880-5p
- hsa-miR-6883-5p
- hsa-miR-6884-5p
- hsa-miR-7106-5p
- hsa-miR-7156-5p
- hsa-miR-7159-5p
- hsa-miR-7160-5p
- hsa-miR-7847-3p
- hsa-miR-7977
- hsa-miR-887-5p
- hsa-miR-98-5p

microRNA set: skeletal muscle satellite cell maintenance involved in skeletal muscle regeneration (GO:0014834)
